Ion channel transport
Homo sapiens, Harmonizome dataset Reactome Pathways 2024

Link: https://reactome.org/PathwayBrowser/#/R-HSA-983712
Set type: pathway
Association: protein-pathway associations from curated pathways
Measurement: association by literature curation

Genes (182):
ANO1, ANO10, ANO2, ANO3, ANO4, ANO5, ANO6, ANO7, ANO8, ANO9, ASIC1, ASIC2, ASIC3, ASIC4, ASIC5, ASPH, ATP10A, ATP10B, ATP10D, ATP11A, ATP11B, ATP11C, ATP12A, ATP13A1, ATP13A2,
ATP13A4, ATP13A5, ATP1A1, ATP1A2, ATP1A3, ATP1A4, ATP1B1, ATP1B2, ATP1B3, ATP2A1, ATP2A2, ATP2A3, ATP2B1, ATP2B2, ATP2B3, ATP2B4, ATP2C1, ATP2C2, ATP4A, ATP4B, ATP6AP1, ATP6V0A1, ATP6V0A2, ATP6V0A4, ATP6V0B,
ATP6V0C, ATP6V0D2, ATP6V0E1, ATP6V0E2, ATP6V1A, ATP6V1B1, ATP6V1B2, ATP6V1C1, ATP6V1C2, ATP6V1D, ATP6V1E1, ATP6V1E2, ATP6V1F, ATP6V1G1, ATP6V1G2, ATP6V1G3, ATP6V1H, ATP7A, ATP7B, ATP8A1, ATP8A2, ATP8B1, ATP8B2, ATP8B3, ATP8B4,
ATP9A, ATP9B, BEST1, BEST2, BEST3, BEST4, BSND, CALM1, CAMK2A, CAMK2B, CAMK2D, CAMK2G, CASQ1, CASQ2, CLCA1, CLCA2, CLCA4, CLCN1, CLCN2, CLCN3, CLCN4, CLCN5, CLCN6, CLCN7, CLCNKA,
CLCNKB, CLIC2, CUTC, FKBP1B, FXYD1, FXYD2, FXYD3, FXYD4, FXYD6, FXYD7, MCOLN1, MCOLN2, MCOLN3, MLKL, NALCN, NEDD4L, OSTM1, PDZD11, PLN, RAF1, RIPK1, RIPK3, RPS27A, RYR1, RYR2,
RYR3, SCNN1A, SCNN1B, SCNN1D, SCNN1G, SGK1, SGK2, SGK3, SLC17A3, SLC9B1, SLC9B2, SLC9C1, SLC9C2, SLN, SRI, STOM, STOML3, TCIRG1, TPCN1, TPCN2, TRDN, TRPA1, TRPC1, TRPC3, TRPC4,
TRPC4AP, TRPC5, TRPC6, TRPC7, TRPM1, TRPM2, TRPM3, TRPM4, TRPM5, TRPM6, TRPM7, TRPM8, TRPV1, TRPV2, TRPV3, TRPV4, TRPV5, TRPV6, TSC22D3, TTYH1, TTYH2, TTYH3, UBA52, UBB, UBC,
UNC79, UNC80, WNK1, WNK2, WNK3, WNK4, WWP1
